Organism: Homo sapiens
Source: ChEA3 tissue library, hematopoietic
Content: genes co-expressed with the factor in samples of this tissue

Co-expressed genes (300):
SLC37A3 ESRRAP2 RP11-101P17.15 RP11-44F14.4 RPSAP21 ACTMAP HTR1DP1 OFD1P4Y RP11-457D20.2 RP3-425C14.6 PDE4C PSPN RP11-15B24.3 RP11-173M1.5 WDR73 TPRG1 ZNF382 GPR83 HAMP RP11-100G15.12 LRRC74B PRM3 SSTR2 LYPD5 TMEM106A
TTLL7 CYCSP19 PDP2 SYNPO2L HAP1 NPFFR1 AC016712.1 CYCSP20 ZNF557 POLN MAP3K9 PIGR MOBP SGSM1 GLB1L3 PROSER3 ZNF713 TIGD7 ZNF568 TCF23 ZDHHC8BP ZNF329 AGBL4 FADS6 VWA7
PHLPP2 CFAP221 SLC13A1 FBLIM1 PLPP2 SANBR VSTM4 CATSPERB AC073065.3 PCDHB1 FITM2 TMEM105 DUOX1 SV2C CA5A FER1L5 RP11-307A17.2 SCIN SLC36A2 GGT6 AC110926.4 OR5F1 SLC13A5 ZNF250 POPDC1
ACP6 LASP1NB GREB1 DNAH2 HNRNPA3P11 OPTC ABL2 TINCR RIMS2 MOGAT3 PAEP ACOXL DRAXIN MYH7B RP11-346C16.1 MRLN DNAAF1 IFT56 ADAM29 SLC29A4 RP11-542E6.3 PCDHB9 CPT1C ZBTB8B GHR
FGD5P1 SLC47A1 DISP2 DCUN1D3 TPTE2P2 YWHAQP5 G6PC1 CCDC38 SLC28A2 CDKL5 ARPIN MGAT4C PRKN TLCD2 UGT1A7 TSPAN10 FER1L4 LGSN IQANK1 SLC25A16 RBM22P2 CCDC169 RERG RP13-644M16.2 IL23R
FCSK AMN1 ZNF835 CNDP1 RTCA TCTN1 LGI1 TACC2 MORN1 DZANK1 PSMD10P2 COL27A1 NIPAL1 PTPN3 P2RX5-TAX1BP3 SCN2B TTYH1 ANKS4B RP11-119H12.1 KCNH6 HTRA4 EFCAB11 HDHD2 BMPR1A FUT2
RPS2P45 RP5-961K14.2 SLC1A6 CCNB3P1 FFAR4 FBXL8 CCDC40 DMKN ZFP14 MYO15A FSIP2 ZNF674 MIR9-1HG CA13 IYD MARVELD3 RP11-432M8.19 SULT2A1 ANXA13 AC074019.2 ZNF480 TMC7 FBXO40 PRR27 CHST6
BCLAF3 ATP6V0D2 DMC1 DNAL1 NR1I3 SPIRE2 C1orf167 CFAP74 CFAP92 DENND2A DIP2A Z97634.3 LRRIQ1 ADGRF1 AIMP1P2 PKD1L2 MTND4P30 ITIH5 PCDHA9 OAZ3 LINC03042 CYP3A43 C10orf67 SNAPC1 INIP
VSIG1 SCAND2P SLC7A14 CTD-2206N4.4 SLC6A4 SH2D3A MYCBPAP IGSF1 SLC51A TVP23C MAS1 L2HGDH RP11-804M7.1 DSG3 CTB-167G5.6 TSLIG3C MPPED2 RP13-198D9.4 CASP16P BMS1P21 ASGR1 CA6 CATSPERG CFAP251 CTC-543D15.1
AC005086.2 RAB36 SLC25A42 UGT8 ACBD7 ZNF843 CYP4F8 DACT3 XXBAC-BPGBPG34I8.1 CCDC27 LUZP2 MAPT GYG2P1 STX8P1 MKRN9P RP11-286N22.8 FAM186A DOC2A SVOP RP1-34L19.1 ADAMTS4 RP11-680E19.1 DOCK8-AS1 RPS19P6 PLA2G4C
EXOC3L4 RP11-15G8.1 AC016582.2 GALR1 USHBP1 CYP4F11 MPV17L ZNF626 OTUD7B DMBT1L1 ZNF556 CDKAL1 RP3-393E18.3 FAM169BP SGK3 RPS6P20 OPRD1 DFFB ADAMTS16 ZNF483 RUFY2 RP11-1348G14.1 ADGRG2 RSPH10B MTFMT
PRSS27 ACTR3C SAMD5 MAPK13 SYP GTF2IRD2 RP11-735A19.2 UBOX5 ATP1A4 RILPL1 FBXO48 APBA3 MS4A10 RP11-2I17.1 ZNF714 NANOG DNAH7 FAM153B ONECUT3 RPS3AP6 ZNF969P RP11-117N2.2 CFTR F2RL3 C2orf92

Transcription factor: ZNF253 (zinc finger protein 253)
